Organism: Homo sapiens
Source: Enrichr library BioPlex 2017
Set type: proteins that physically interact with the named protein or belong to its complex
Resource: http://bioplex.hms.harvard.edu/

Genes (12):
CCDC185, FAM241A, H2AC20, LINGO2, LMAN2L, LRFN4, NGLY1, NRROS, PCDHB11, PON2, PSMG2, SLC5A11

Set: LINGO1
